Disease: thrombocytosis
Species: Drosophila melanogaster
Database: Alliance of Genome Resources disease annotations
Description: A blood platelet disease that is characterized by the presence of high platelet counts in the blood.
Identifier: DOID:2228
Synonyms: thrombocythaemia; thrombocythemia; thrombocythemias; thrombocytoses
Parent terms: is a myeloid neoplasm; is a blood platelet disease
Child terms with annotated genes: essential thrombocythemia (6)
Evidence codes: IEA electronic annotation

Associated genes (14):
- Calr (Calreticulin): implicated via orthology, IEA based on CALR (Hsa)
- CG17633 (uncharacterized protein): marker via orthology, IEA based on CPB2 (Hsa)
- CG18417 (uncharacterized protein): marker via orthology, IEA based on CPB2 (Hsa)
- CG2915 (uncharacterized protein): marker via orthology, IEA based on CPB2 (Hsa)
- CG3108 (uncharacterized protein): marker via orthology, IEA based on CPB2 (Hsa)
- CG32379 (uncharacterized protein): marker via orthology, IEA based on CPB2 (Hsa)
- CG4017 (uncharacterized protein): marker via orthology, IEA based on CPB2 (Hsa)
- CG42264 (uncharacterized protein): marker via orthology, IEA based on CPB2 (Hsa)
- CG4408 (uncharacterized protein): marker via orthology, IEA based on CPB2 (Hsa)
- CG8539 (uncharacterized protein): marker via orthology, IEA based on CPB2 (Hsa)
- CG8560 (uncharacterized protein): marker via orthology, IEA based on CPB2 (Hsa)
- CG8562 (uncharacterized protein): marker via orthology, IEA based on CPB2 (Hsa)
- CG8563 (uncharacterized protein): marker via orthology, IEA based on CPB2 (Hsa)
- hop (hopscotch): implicated via orthology, IEA based on JAK2 (Hsa), Jak2 (Rno)

Further genes annotated to more specific terms (4):
- Lnk (Lnk)
- Myb (Myb oncogene-like)
- Snmp1 (Sensory neuron membrane protein 1)
- Snmp2 (Sensory neuron membrane protein 2)
